Organism: Mus musculus
Source: miEAA, miRTarBase mature

microRNAs (1):
mmu-miR-124-3p

microRNA set: Myo1d
